# BL3194 (CDX2)

Organism: Homo sapiens
Source: Harmonizome dataset NURSA Protein Complexes
Set type: protein complex
Association: protein-protein complex associations by identification of protein in complex recovered using IP-MS
Measurement: protein complex by immuno-precipitation followed by mass spectrometry

Genes (63):
- ACTG1 (actin gamma 1)
- ACTG2 (actin gamma 2, smooth muscle)
- AHNAK (AHNAK nucleoprotein)
- ARHGAP24 (Rho GTPase activating protein 24)
- CCT3 (chaperonin containing TCP1 subunit 3)
- CLASP1 (cytoplasmic linker associated protein 1)
- COPZ1 (coat protein complex I subunit zeta 1)
- DDIT4 (DNA damage inducible transcript 4)
- DDX19A (DEAD-box helicase 19A)
- DDX39A (DExD-box helicase 39A)
- DDX46 (DEAD-box helicase 46)
- DENND4B (DENN domain containing 4B)
- DNM2 (dynamin 2)
- EEF1A1 (eukaryotic translation elongation factor 1 alpha 1)
- EIF4A1 (eukaryotic translation initiation factor 4A1)
- EIF4A3 (eukaryotic translation initiation factor 4A3)
- ELOC (elongin C)
- FHL3 (four and a half LIM domains 3)
- FOCAD (focadhesin)
- GABRB2 (gamma-aminobutyric acid type A receptor subunit beta2)
- GIGYF2 (GRB10 interacting GYF protein 2)
- H2BC10 (H2B clustered histone 10)
- HCFC1 (host cell factor C1)
- HSP90AA1 (heat shock protein 90 alpha family class A member 1)
- HSP90AB1 (heat shock protein 90 alpha family class B member 1)
- HSPA1B (heat shock protein family A (Hsp70) member 1B)
- HSPA2 (heat shock protein family A (Hsp70) member 2)
- HSPA5 (heat shock protein family A (Hsp70) member 5)
- HSPA6 (heat shock protein family A (Hsp70) member 6)
- HSPA8 (heat shock protein family A (Hsp70) member 8)
- HSPB1 (heat shock protein family B (small) member 1)
- IPO5 (importin 5)
- IQGAP1 (IQ motif containing GTPase activating protein 1)
- KCTD3 (potassium channel tetramerization domain containing 3)
- KIF11 (kinesin family member 11)
- LMNA (lamin A/C)
- MAD1L1 (mitotic arrest deficient 1 like 1)
- NDRG1 (N-myc downstream regulated 1)
- NINL (ninein like)
- PCBP1 (poly(rC) binding protein 1)
- PCBP2 (poly(rC) binding protein 2)
- PLEKHM1 (pleckstrin homology and RUN domain containing M1)
- PTBP1 (polypyrimidine tract binding protein 1)
- RACGAP1 (Rac GTPase activating protein 1)
- RFC2 (replication factor C subunit 2)
- RFC4 (replication factor C subunit 4)
- RFC5 (replication factor C subunit 5)
- RIF1 (replication timing regulatory factor 1)
- RUVBL2 (RuvB like AAA ATPase 2)
- SEPTIN2 (septin 2)
- SEPTIN7 (septin 7)
- SEPTIN9 (septin 9)
- SHKBP1 (SH3KBP1 binding protein 1)
- TFG (trafficking from ER to golgi regulator)
- TRIM47 (tripartite motif containing 47)
- TUBA1C (tubulin alpha 1c)
- TUBA3E (tubulin alpha 3e)
- TUBB (tubulin beta class I)
- TUBB2A (tubulin beta 2A class IIa)
- TUBB4B (tubulin beta 4B class IVb)
- TUBB6 (tubulin beta 6 class V)
- USO1 (USO1 vesicle transport factor)
- VIM (vimentin)
